Relations of Homo sapiens CHD8 in curated interaction databases, through Pathway Commons

CHD8 interacts with ACOT7 (IntAct/BioGRID) [PMID 26949739]; ADAMTS1 (BioGRID) [PMID 33961781]; ADARB1 (BioGRID) [PMID 32433965]; AGR2 (BioGRID) [PMID 30575818]; ALDH1L2 (IntAct/BioGRID) [PMID 26496610]; ALPP (HPRD) [PMID 17000644]; ANKRD36B (BioGRID) [PMID 33961781]; AP2M1 (IntAct/BioGRID) [PMID 26186194, 28514442, 33961781]; AP3B1 (BioGRID) [PMID 35831314]; AP3D1 (BioGRID) [PMID 35831314]; AR (BioGRID) [PMID 20308527, 33640491]; ARID1A (IntAct) [PMID 25894978]; ASF1A (BioGRID) [PMID 34079125]; ASH2L (IntAct/BioGRID) [PMID 20085832, 24705355, 35831314]; ATF4 (IntAct) [PMID 29768199]; B3GALT5 (HPRD) [PMID 17000644]; BACH1 (BioGRID) [PMID 25219500]; BEND3 (HPRD) [PMID 17000644]; BLTP3B (IntAct/BioGRID) [PMID 26496610]; BRD2 (BioGRID) [PMID 30554943]; BRD3 (BioGRID) [PMID 30554943, 31753913]; BRD4 (BioGRID) [PMID 26626481, 30554943, 32416067]; BRDT (BioGRID) [PMID 30554943]; CARD8 (IntAct/BioGRID) [PMID 26186194, 28514442, 33961781]; CASR (BioGRID) [PMID 19151705].
CHD8 interacts with CBX3 (BioGRID) [PMID 34079125]; CCNE2 (IntAct) [PMID 19255092]; CCNF (BioGRID) [PMID 33729478]; CDC27 (IntAct/BioGRID) [PMID 26496610]; CDC5L (IntAct/BioGRID) [PMID 20467437]; CHD7 (IntAct/BioGRID) [PMID 20453063, 24705355]; CIC (BioGRID) [PMID 29844126]; CIT (BioGRID) [PMID 31586073]; COIL (BioGRID) [PMID 34079125]; CREB1 (IntAct/BioGRID) [PMID 20936779]; CSNK2B (BioGRID) [PMID 35271311]; CT45A5 (BioGRID) [PMID 33961781]; CTCF (IntAct/BioGRID) [PMID 16949368]; CTDP1 (BioGRID) [PMID 19255092]; CTNNB1 (BioGRID/HPRD) [PMID 11744694, 18378692, 22083958]; DCAF6 (BioGRID) [PMID 36688959]; DHX30 (HPRD) [PMID 17000644]; DKC1 (IntAct/BioGRID) [PMID 26949739]; DNMT3B (BioGRID) [PMID 25219500]; DYNLT1 (BioGRID) [PMID 26638075]; EGLN3 (IntAct/BioGRID) [PMID 26972000]; EPHX1 (BioGRID) [PMID 35831314]; ESR1 (IntAct/BioGRID) [PMID 31527615]; ESR2 (BioGRID) [PMID 29509190]; EZH2 (BioGRID) [PMID 27634302].
CHD8 interacts with FAM124B (IntAct) [PMID 23285124]; FBLN5 (BioGRID) [PMID 33961781]; FBXO38 (BioGRID) [PMID 30804394]; FBXW11 (BioGRID) [PMID 25515538, 35831314]; GATA4 (BioGRID) [PMID 35182466]; H1-0 (IntAct/BioGRID) [PMID 30021884]; H2AC4 (BioGRID) [PMID 27248496]; H2AC8 (BioGRID) [PMID 27248496]; H2AX (BioGRID) [PMID 28242625]; H2AZ1 (BioGRID) [PMID 28242625, 35271311]; H2BC10 (BioGRID) [PMID 34079125]; H2BC21 (BioGRID/HPRD) [PMID 17000644, 35271311]; H2BC3 (BioGRID) [PMID 27248496]; H2BC4 (BioGRID) [PMID 34079125]; H2BC6 (BioGRID) [PMID 34079125]; H2BC7 (BioGRID) [PMID 34079125]; H2BC8 (BioGRID) [PMID 34079125]; H3-3A (BioGRID) [PMID 36089195]; H3-3B (BioGRID) [PMID 36089195]; H3C1 (IntAct/BioGRID) [PMID 29568061, 34079125, 36089195]; H3C10 (IntAct/BioGRID) [PMID 29568061, 34079125, 36089195]; H3C11 (IntAct/BioGRID) [PMID 29568061, 34079125, 36089195]; H3C12 (IntAct/BioGRID) [PMID 29568061, 34079125, 36089195]; H3C2 (IntAct/BioGRID) [PMID 29568061, 34079125, 36089195]; H3C3 (IntAct/BioGRID) [PMID 29568061, 34079125, 36089195].
CHD8 interacts with H3C4 (IntAct/BioGRID) [PMID 29568061, 34079125, 36089195]; H3C6 (IntAct/BioGRID) [PMID 29568061, 34079125, 36089195]; H3C7 (IntAct/BioGRID) [PMID 29568061, 34079125, 36089195]; H3C8 (IntAct/BioGRID) [PMID 29568061, 34079125, 36089195]; H4C1 (BioGRID) [PMID 27248496]; H4C11 (BioGRID) [PMID 27248496]; H4C12 (BioGRID) [PMID 27248496]; H4C13 (BioGRID) [PMID 27248496]; H4C14 (BioGRID) [PMID 27248496]; H4C15 (BioGRID) [PMID 27248496]; H4C16 (BioGRID) [PMID 27248496]; H4C2 (BioGRID) [PMID 27248496]; H4C3 (BioGRID) [PMID 27248496]; H4C4 (BioGRID) [PMID 27248496]; H4C5 (BioGRID) [PMID 27248496]; H4C6 (BioGRID) [PMID 27248496]; H4C8 (BioGRID) [PMID 27248496]; H4C9 (BioGRID) [PMID 27248496]; HCFC1 (BioGRID) [PMID 35831314]; HDAC1 (BioGRID) [PMID 34709266]; HSPA4 (BioGRID) [PMID 35831314]; HSPB2 (BioGRID) [PMID 33961781]; IKZF5 (IntAct/BioGRID) [PMID 28514442, 33961781]; INS (BioGRID) [PMID 32457219]; KDM1A (BioGRID) [PMID 34709266].
CHD8 interacts with KIF20A (BioGRID) [PMID 31586073]; KPNA1 (IntAct/BioGRID) [PMID 26496610, 33961781, 35271311]; KPNA2 (BioGRID) [PMID 35271311]; KPNA4 (BioGRID) [PMID 35271311]; KPNA5 (BioGRID) [PMID 33961781]; KPNA6 (IntAct/BioGRID) [PMID 26496610, 35271311]; KPNB1 (IntAct/BioGRID) [PMID 26496610]; LARP7 (BioGRID) [PMID 29845934]; LMNA (BioGRID) [PMID 22412018, 30419336]; MACROH2A1 (BioGRID) [PMID 28242625]; MAD2L1 (BioGRID) [PMID 33961781]; MAFG (BioGRID) [PMID 25219500]; MAX (BioGRID) [PMID 35831314]; MGA (BioGRID) [PMID 35831314]; MKI67 (IntAct/BioGRID) [PMID 26949251]; MSH6 (IntAct/BioGRID) [PMID 26496610]; MYC (BioGRID) [PMID 29467282, 30415952]; NAF1 (BioGRID) [PMID 35831314]; NCAPH2 (IntAct/BioGRID) [PMID 28514442]; NFATC2IP (IntAct/BioGRID) [PMID 28514442, 33961781]; NFKBIL1 (BioGRID) [PMID 33961781]; NKAP (BioGRID) [PMID 35831314]; NOL4 (BioGRID) [PMID 33961781]; NR2C2 (BioGRID) [PMID 30463901]; NSD3 (BioGRID) [PMID 26626481].
CHD8 interacts with NUP43 (BioGRID) [PMID 37689310]; NXF1 (BioGRID) [PMID 22658674]; PBRM1 (IntAct) [PMID 25894978]; PCDH20 (IntAct/BioGRID) [PMID 28514442]; PELP1 (BioGRID) [PMID 35831314]; PHAX (BioGRID) [PMID 35271311]; PHF21A (BioGRID) [PMID 34709266]; PIP4K2A (IntAct/BioGRID) [PMID 28514442]; PLCD3 (BioGRID) [PMID 33961781]; PLEKHA4 (BioGRID) [PMID 31091453]; PLRG1 (IntAct/BioGRID) [PMID 26949739]; PML (BioGRID) [PMID 34795231]; POLR1E (BioGRID) [PMID 34079125]; POLR1G (BioGRID) [PMID 34079125]; POLR2A (IntAct) [PMID 19255092]; PPARG (IntAct) [PMID 20195357]; PPIG (IntAct/BioGRID) [PMID 26949739]; PRPF31 (BioGRID) [PMID 35831314]; PSMC3 (IntAct/BioGRID) [PMID 26186194, 28514442, 33961781]; PSME3 (IntAct/BioGRID) [PMID 26186194, 28514442, 33961781]; RAB4B (IntAct/BioGRID) [PMID 26496610]; RANGAP1 (HPRD) [PMID 17000644]; RBBP5 (IntAct/BioGRID) [PMID 20085832, 24705355, 35831314]; RCHY1 (BioGRID) [PMID 21988832]; RCOR1 (BioGRID) [PMID 34709266].
CHD8 interacts with REST (IntAct) [PMID 27602517]; RFPL4B (IntAct/BioGRID) [PMID 26186194, 28514442, 33961781]; RIGI (BioGRID) [PMID 32513696]; RNF4 (BioGRID) [PMID 29180619]; RUVBL1 (BioGRID) [PMID 35831314]; RUVBL2 (BioGRID) [PMID 35831314]; SELENBP1 (BioGRID) [PMID 33961781]; SETD1A (BioGRID) [PMID 31076518]; SIRT6 (BioGRID) [PMID 34244565]; SIRT7 (BioGRID) [PMID 22586326]; SMAD3 (IntAct/BioGRID) [PMID 18729074]; SMARCA4 (IntAct) [PMID 25894978]; SMARCB1 (IntAct) [PMID 25894978]; SMARCC1 (IntAct) [PMID 25894978]; SMARCC2 (IntAct) [PMID 25894978]; SMG7 (BioGRID) [PMID 29395067]; SNW1 (IntAct/BioGRID) [PMID 20467437]; SOX2 (IntAct/BioGRID) [PMID 23667531]; SPINT2 (IntAct/BioGRID) [PMID 26186194, 28514442]; SRP9 (BioGRID) [PMID 35271311]; STOM (HPRD) [PMID 17000644]; SUMO1 (IntAct/HPRD) [PMID 17000644]; SUMO2 (BioGRID/HPRD) [PMID 17000644, 32786267]; SUMO3 (IntAct) [PMID 17000644]; SUZ12 (BioGRID) [PMID 27634302].
CHD8 interacts with SWSAP1 (IntAct) [PMID 31665741]; TAF7 (BioGRID) [PMID 35831314]; TAF9B (IntAct/BioGRID) [PMID 26949739]; TBL1Y (IntAct/BioGRID) [PMID 28514442]; TCERG1 (BioGRID) [PMID 15456888]; TCTE1 (IntAct) [PMID 26638075]; TERF1 (BioGRID) [PMID 20811636]; TERF2 (BioGRID) [PMID 20811636]; TERF2IP (BioGRID) [PMID 34079125]; TIMM17A (HPRD) [PMID 17000644]; TIPARP (BioGRID) [PMID 35439318]; TLK2 (IntAct) [PMID 33323470]; TOP3B (BioGRID/HPRD) [PMID 11549288, 35748872]; TP53 (BioGRID) [PMID 19151705]; TUBGCP4 (IntAct/BioGRID) [PMID 26496610]; TYMS (IntAct) [PMID 19255092]; U2AF2 (BioGRID) [PMID 26344197]; UHRF2 (BioGRID) [PMID 27114453]; USF1 (BioGRID) [PMID 17846119, 21653943]; USP37 (BioGRID) [PMID 26299517]; VIRMA (BioGRID) [PMID 29507755]; WDR18 (BioGRID) [PMID 26344197]; WDR5 (IntAct/BioGRID) [PMID 15960975, 18378692, 20085832, 24705355, 33472061, 35831314]; WDR76 (BioGRID) [PMID 31353912]; XAGE1A (IntAct/BioGRID) [PMID 28514442].
CHD8 interacts with XAGE1B (IntAct/BioGRID) [PMID 28514442]; XRCC6 (BioGRID) [PMID 30585729]; YAF2 (IntAct/BioGRID) [PMID 28514442, 33961781]; YIPF4 (BioGRID) [PMID 35831314]; YY1 (IntAct/BioGRID) [PMID 35140242, 35271311]; ZBTB7A (IntAct/DIP/BioGRID) [PMID 26446488, 26816381]; ZC3H13 (IntAct/BioGRID) [PMID 26949739]; ZNF143 (BioGRID) [PMID 17938208]; ZNF707 (IntAct/BioGRID) [PMID 26496610]; ZRANB1 (BioGRID) [PMID 35944360].
CHD8 is in a complex with ASH2L (CORUM) [PMID 15960975]; C17orf49 (CORUM) [PMID 15960975]; E2F6 (CORUM) [PMID 15960975]; HCFC1 (CORUM) [PMID 15960975]; HSPA4 (CORUM) [PMID 15960975]; INO80C (CORUM) [PMID 15960975]; KANSL1 (CORUM) [PMID 15960975]; KAT8 (CORUM) [PMID 15960975]; KMT2A (CORUM) [PMID 15960975]; LAS1L (CORUM) [PMID 15960975]; MCRS1 (CORUM) [PMID 15960975]; MGAM (CORUM) [PMID 15960975]; PELP1 (CORUM) [PMID 15960975]; PHF20 (CORUM) [PMID 15960975]; PRPF31 (CORUM) [PMID 15960975]; RBBP5 (CORUM) [PMID 15960975]; RNF2 (CORUM) [PMID 15960975]; RUVBL1 (CORUM) [PMID 15960975]; SENP3 (CORUM) [PMID 15960975]; TAF1 (CORUM) [PMID 15960975]; TAF4 (CORUM) [PMID 15960975]; TAF6 (CORUM) [PMID 15960975]; TAF7 (CORUM) [PMID 15960975]; TAF9 (CORUM) [PMID 15960975]; TEX10 (CORUM) [PMID 15960975].
CHD8 is in a complex with WDR5 (CORUM) [PMID 15960975].